Gene list: Arachnoiditis
Species: Homo sapiens
Database: Enrichr library Rare Diseases AutoRIF ARCHS4 Predictions
Set type: genes associated with a disease
Resource: https://amp.pharm.mssm.edu/geneshot/

Genes (200):
ADH1A, ADH6, TF, CYTH4, TRAF1, IQSEC1, GYS2, ANG, TNFAIP2, TOM1, DHX58, TMT1A, APOA5, ITIH4, ACAA1, HSD17B6, PILRA, SLC22A7, ACSM5, C2, TICAM1, MTND4P20, UGT2B7, ABCB4, CD14,
C9, C3P1, SAA4, NFKB2, EMILIN2, KLF13, F7, USF2, HGFAC, SIGLEC1, HAO2, GRK2, TDO2, SLC43A2, OGFR, ADORA2A, TNFRSF1B, ALB, ADH4, MBL2, LAPTM5, FCGRT, PON1, RP5-966M1.6, HAO1,
PRODH2, PSAP, CEBPB, ITIH1, CTSZ, TNIP1, HGD, CYP2C9, CFB, LILRB2, CYP2E1, GAK, LILRB4, CYP8B1, MGAT1, HPD, LGALS9, FGB, MST1, HPR, SLC25A47, APOC4-APOC2, GAA, CD68, PAH,
SERPINA4, RHOG, NINJ1, GRN, C4BPA, SDS, GJB1, LRG1, TYMP, SPI1, SIRPA, AOX1, INHBC, AMPD3, CYP4F3, ARG1, SLC38A3, GPR84, ZC3H12A, PPP6R2, MAT1A, SLC22A1, PLG, ITIH3, TMEM127,
AP5B1, RXRA, ARRB2, HPX, RNF19B, AKR1C4, ORM2, C8A, C4A, NCF2, F13B, GLYCTK, RASSF4, F9, ARL8A, UROC1, APOH, ACSL1, F2, SBNO2, SLC15A3, HCK, PTK2B, SLC66A2, WBP2,
ALDH4A1, SQOR, MAN2B1, CFHR5, CYTH1, MYO1G, ANGPTL3, CFHR2, NFKB1, FGA, UNC93B1, SIGLEC9, PFKFB3, ICAM1, ARAP1, C5AR1, MYO9B, GRINA, PRKCD, CYP2C8, APOC1, C1QC, LILRB3, IL10RA, SERPINC1,
UGT1A4, FMNL1, ARHGEF10L, BCL3, PLEKHM2, VTN, CPB2, ABCG8, SERPINA1, SLC2A2, EHD1, C8B, UGT2B10, NAPA, F11, STK40, AMBP, SERPIND1, AFM, ORM1, C4B, PROC, FGL1, GAS7, PLEKHO2,
AGT, AQP9, CFHR4, TCIRG1, IRF5, CCR5, CYP4A11, CHST15, FTCD, THEMIS2, PIK3R5, ADGRE2, CFHR3, KNG1, SLCO1B1, DPYS, UGT2B4, TLR2, ITGAX, F5, SERPINF2, ARHGEF11, ASGR2, AGXT, RIN3
